Organism: Homo sapiens
Source: Human Phenotype Ontology gene annotations

Genes with this phenotype in their diseases (7):
- ZSWIM6 (zinc finger SWIM-type containing 6): Acromelic frontonasal dysplasia (ORPHA:1827, very rare)
- TFAP2A (transcription factor AP-2 alpha): branchiooculofacial syndrome (OMIM:113620)
- MNX1 (motor neuron and pancreas homeobox 1): Currarino syndrome (ORPHA:1552, occasional)
- ALX3 (ALX homeobox 3): Frontorhiny (ORPHA:391474, frequent)
- MSX2 (msh homeobox 2): parietal foramina with cleidocranial dysplasia (OMIM:168550)
- SYT1 (synaptotagmin 1): Infantile hypotonia-oculomotor anomalies-hyperkinetic movements-developmental delay syndrome (ORPHA:522077, occasional)
- VANGL1 (VANGL planar cell polarity protein 1): familial caudal dysgenesis (OMIM:600145)

Phenotype: Dermoid cyst
A congenital subcutaneous cyst that arises from entrapment of skin along the lines of embryonic fusion. In contrast to epidermal cysts, dermoid cysts tend to contain various adnexal structures such as hair, sebaceous, eccrine or apocrine glands. Dermoid cysts are present at birth, and are indolent, firm, deep, subcutaneous nodules. They are often located on the head and neck, and rarely in the anogenital area. Dermoid cysts are slowly progressive and can grow to a size of 1 to 4 cm.
Identifier: HP:0025247
Parent terms: is a Cutaneous cyst
